Compounds and their targets, Probes & Drugs
Organism: Homo sapiens
Each line gives the genes, then the name.

AVPR1A (biochemical pActivity 6.95; cellular pActivity 7.57); AVPR2 (cellular pActivity 5.64); OXTR (cellular pActivity 7.02) -> WAY-267464
AVPR1A (biochemical pActivity 8.4; cellular pActivity 8.4); OXTR (cellular pActivity 5.12) -> CHEMBL3416861
AVPR1A (biochemical pActivity 8.52); AVPR1B (biochemical pActivity 8.52); AVPR2 (biochemical pActivity 8.52; cellular pActivity 7.7) -> JTV-605
AVPR1A (biochemical pActivity 8.63; cellular pActivity 8.7) -> RO-5028442
AVPR1A (biochemical pActivity 9.2; cellular pActivity 9.0) -> PD079483
AVPR1A (cellular pActivity 10.06) -> HO-LVA
AVPR1A (cellular pActivity 6.71); AVPR2 (cellular pActivity 7.96) -> Vasopressin V2 receptor antagonist 2
AVPR1A (cellular pActivity 7.5) -> PD242922
AVPR1A (cellular pActivity 7.64) -> PD242377
AVPR1A (cellular pActivity 7.8) -> PD242518
AVPR1A (cellular pActivity 8.05) -> PD242513
AVPR1A (cellular pActivity 9.18) -> SRX-251
AVPR1B (agonist; biochemical pActivity 9.0); AVPR1A (agonist; biochemical pActivity 7.5); AVPR2 (agonist; biochemical pActivity 8.4) -> [Val4]AVP
AVPR1B (antagonist; biochemical pActivity 4.8); AVPR2 (antagonist; biochemical pActivity 8.9; cellular pActivity 8.92); AVPR1A (antagonist; biochemical pActivity 9.2; cellular pActivity 9.21) -> YM 471
AVPR1B (cellular pActivity 5.44); AVPR2 (cellular pActivity 5.68); OXTR (cellular pActivity 9.6) -> PD166156
AVPR1B (cellular pActivity 6.96); AVPR2 (cellular pActivity 7.16) -> Velmupressin
AVPR1B (cellular pActivity 8.22) -> PD159604
AVPR1B (cellular pActivity 8.52) -> Vasopressin antagonist 1867
AVPR2 -> PD150442
AVPR2 (agonist; biochemical pActivity 7.1; cellular pActivity 7.3); OXTR (biochemical pActivity 6.9; cellular pActivity 6.7); AVPR1A (biochemical pActivity 6.06; cellular pActivity 6.33) -> VNA-932
AVPR2 (agonist; biochemical pActivity 7.75); AVPR1A (agonist; biochemical pActivity 8.6); AVPR1B (agonist; biochemical pActivity 8.5) -> LYPRESSIN
AVPR2 (antagonist; biochemical pActivity 4.52); AVPR1A (antagonist; biochemical pActivity 9.0); OXTR (antagonist; biochemical pActivity 5.0) -> Ro5028442
AVPR2 (antagonist; biochemical pActivity 6.55); AVPR1B (antagonist; biochemical pActivity 8.2); AVPR1A (antagonist; biochemical pActivity 9.1) -> d[Pen1,Tyr(Me)2]AVP
AVPR2 (antagonist; biochemical pActivity 7.65) -> d(CH2)5[D-Ile2,Ile4]AVP
AVPR2 (antagonist; biochemical pActivity 8.85); AVPR1A (antagonist; biochemical pActivity 6.5; cellular pActivity 6.02); AVPR1B (antagonist; biochemical pActivity 4.3) -> satavaptan
AVPR2 (antagonist; biochemical pActivity 9.0); AVPR1A (antagonist; biochemical pActivity 7.6) -> RWJ-351647
AVPR2 (antagonist; drug target) -> satavaptan
AVPR2 (biochemical pActivity 5.4); OXTR (antagonist; biochemical pActivity 9.9; cellular pActivity 8.04; drug target) -> EPELSIBAN
AVPR2 (biochemical pActivity 5.6; cellular pActivity 5.6); AVPR1A (biochemical pActivity 5.85; cellular pActivity 5.85); OXTR (cellular pActivity 7.68) -> PD119346
AVPR2 (biochemical pActivity 6.29); OXTR (biochemical pActivity 8.29) -> L-366,948
AVPR2 (biochemical pActivity 6.41; cellular pActivity 6.01) -> OPC 51803
AVPR2 (biochemical pActivity 6.47; cellular pActivity 6.19); AVPR1A (biochemical pActivity 8.4; cellular pActivity 7.11) -> PD129838
AVPR2 (biochemical pActivity 7.57); OXTR (biochemical pActivity 7.7); AVPR1A (biochemical pActivity 8.16) -> SKF 100398
AVPR2 (biochemical pActivity 8.4); AVPR1A (biochemical pActivity 7.48) -> CL-385004
AVPR2 (cellular pActivity 6.81); AVPR1B (cellular pActivity 7.6); AVPR1A (cellular pActivity 9.57) -> (Phe2,Orn8)-Oxytocin
AVPR2 (cellular pActivity 7.24) -> FE-106483
AVPR2 (cellular pActivity 7.28); OXTR (cellular pActivity 7.43); AVPR1A (cellular pActivity 7.55) -> PD242519
AVPR2 (cellular pActivity 7.89) -> PD133320
AVPR2 (cellular pActivity 9.4) -> YM-35278
AVPR2 (inhibitor; cellular pActivity 6.66) -> Fedovapagon
